# ZNF705E (zinc finger protein 705E, pseudogene)

Organism: Homo sapiens
Source: ChEA3 tissue library, colon
Content: genes co-expressed with the factor in samples of this tissue

Co-expressed genes (300):
NR2E3 CEP164P1 AC004381.8 CR848007.2 HSFY2 CLEC20A ENPP7P1 BPIFB9P AC007875.2 RP11-755J8.1 RFPL1 CCDC179 KRTAP5-11 CCDC192 XX-FW81066F1.2 RP11-586K12.13 AC016582.2 KCNK4 KIF28P MRPL35P3 PZP2P LINC00674 OFD1P6Y ZNF839P1 RP11-572F4.1
ZNF705A RP11-340E6.1 CTD-2207L17.1 PDZK1P1 NBPF5P AP005242.1 RPSAP41 RP11-403I13.4 HMGN2P38 RP13-210D15.9 ADAM20P1 BMS1P2 PARP4P3 DEFB109A RP13-210D15.4 RP11-1221G12.2 DEFB131A HMGB1P35 RP11-369J21.13 RP11-303G3.6 PPP1R2P1 RP11-382B18.5 ENPP7P2 DEFB109B RP11-262H14.11
CLDN34 CTD-2313N18.7 FAM25BP FAM238A BP-2171C21.2 GIMD1 RP11-481L19.3 RP11-84A14.6 DEFB109D RP11-481L19.2 HCG22 PRSS51 GPR79P RP11-403I13.9 IFITM4P CYP4A26P CTXN2 RP3-511B24.5 RP11-157L3.6 RP11-885B4.2 OR52H2P TDH ENPP7P3 AC009120.3 RP11-690I21.3
MED28P7 DASS-23B5.1 ACOT6 ENPP7P7 RP11-508N22.9 MOXD2P CTC-295J13.3 RP3-465N24.5 SPINK7 RP11-15B24.3 HMGN2P47 RP1-172N19.1 HMGN2P35 CTD-2285G11.1 RP11-266K4.1 RP11-23J9.7 AC131097.4 AP002884.2 RP11-402G3.5 RP11-214K3.25 PFN1P3 RP11-404P21.9 RP11-74M13.5 RP11-553K23.2 OR5BK1P
AC130709.1 GLUD1P6 TRGV1 RP11-141C7.5 SPDYE18 OR5AH1P AC025263.3 RP11-727A23.8 OR52V1P PGBD4P3 AC090958.5 GRIFIN SULT1A3 C5orf67 RP4-614O4.11 ANTXRLP1 UOX RP11-119D9.4 ENPP7P4 MGAM2 CYP4F23P RP5-937E21.8 PFN1P6 CEACAM20 AC007283.4
RP11-100G15.12 RP11-206L10.8 ULK4P2 AC144568.4 BP-2189O9.2 FAM25G BMS1P7 MRPS6P2 FAM25A RP11-474N8.9 ST3GAL1P1 CTC-250P20.2 OR2A1 BMS1P4 PPP1R2P2 AC213203.1 OR8T1P PFN1P4 AC005779.2 ABCB1 AC007228.8 RPL13P6 AC055876.1 RP11-64D22.5 RP11-204M4.2
TTC36 NUP210P3 SERTM2 SMURF2P1 RP11-50E11.2 ANKRD18CP LMAN1L RPL7P42 ERLEC1P1 RP11-433C9.3 RP11-343C2.7 BMS1P3 AKR1C8 ARSLP1 CTD-2547E10.6 CD99P1 RP11-343C2.9 CPLX3 PTP4A1P6 AC010642.2 SLC6A21P RP11-23J9.6 GOLGA8M VPS11 RAB40AL
AC114737.3 AC010547.9 ANOS2P AC018804.6 RAB28P5 RP11-12A20.11 STRIP1 RP11-440I14.4 CLVS2 RP11-403P17.5 RP11-402G3.3 CDRT15 RP11-741G21.1 GS1-124K5.8 CTC-459F4.6 HMGN2P27 RP11-100G15.10 TRIM26BP GABARAPL3 RBMY2EP RPS21P4 RP11-55J15.2 CSPG4P11 RP11-330M2.4 RP11-58C22.1
RP13-33H18.1 SLC25A24P1 RP4-758J24.4 RP5-875O13.6 RP11-392E22.5 RP11-1223D19.1 PFN1P8 PGA5 CSPG4P13 PTCHD3P1 NUPR2 PFN1P10 KRT89P ZNF883 UBE2L2 DCST1 ATE1OSP RP11-113C12.4 ETDB SIGLEC22P AC073135.8 CICP6 RP11-551L14.8 RP11-98L12.2 ALX3
AC000095.12 TEX21P KRT73 SNX18P26 AC068279.3 GLUD1P2 SCAMP1 RP11-894J14.5 RP11-69H7.2 SPINK13 CCL27 RP11-495P10.10 CSPG4P5 TEX12 CALR4P FBP2 TMED11P NKX2-2 FAM90A2P RP11-184J23.2 RP11-106M3.2 CH17-478G19.2 RP11-96C23.11 RP11-192I24.1 GJA9
UBE2Q2P11 OR6E1P USP9YP14 RP11-505K9.4 NIPA2P1 NPPA RP4-777O23.3 OR14A2 AC092835.2 NUS1P2 FAM187B2P RP11-260N14.1 RP11-113D6.10 HNRNPA1P62 RP11-6B6.3 RP11-141C7.2 MT1CP RP11-123K3.4 RP11-248C1.3 RPL23AP34 VENTXP6 RP1-302G2.5 YTHDF3 MIPEPP3 ALG1L2
CDC50CP RP11-295P9.13 RP11-353N4.5 AC073464.7 SPTLC1P1 ZFP92 AC023908.1 KRTAP5-2 IMPA1P1 CSNK1A1P1 SYT16 ACR AC007272.3 TRIM17 R3HDML AGAP10P RP11-453E17.3 GPR61 LRRC7 GRM3 PLGLA ZNF550 CDIPTOSP RP11-182J1.14 TRAJ53
